autosomal recessive cutis laxa type IIB
Mus musculus, Alliance of Genome Resources disease annotations

A cutis laxa characterized by progeroid features that has material basis in homozygous or compound heterozygous mutation in the PYCR1 gene on chromosome 17q25.3.

Identifier: DOID:0070137
Synonyms: ARCL2B; ARCL2, progeroid type; autosomal recessive cutis laxa type 2B; cutis laxa with progeroid features
Parent terms: is a autosomal recessive cutis laxa type II classic type
Evidence codes: IEA electronic annotation

Associated genes (2):
- Pycr1 (pyrroline-5-carboxylate reductase 1): implicated via orthology, IEA based on PYCR1 (Hsa), pycr1a (Dre)
- Pycr2 (pyrroline-5-carboxylate reductase family, member 2): implicated via orthology, IEA based on pycr1a (Dre)
